Organism: Homo sapiens
Source: Harmonizome dataset GeneRIF Biological Term Annotations
Set type: biological term
Association: gene-biological term associations from literature-supported statements describing functions of genes
Measurement: association by literature curation

Genes (7):
CSF2, CD40LG, TSLP, SOX17, CD24, CD44, CD34

Gene list: cellslike
